# lateral head epidermis primordium (part 2 of 2)

Organism: Drosophila melanogaster
Source: Alliance of Genome Resources curated wild-type expression

A(n) primordium that develops into some lateral head epidermis.

Genes expressed here, continued:
- smo: (embryonic stage 9, RNA in situ); (embryonic stage 12, RNA in situ); 2 more
- Nin: (embryonic stage 9, RNA in situ); (embryonic stage 10, RNA in situ)
- Calr (Calreticulin): (embryonic stage 11, RNA in situ); (embryonic stage 12, RNA in situ)
- tap: (embryonic stage 9, RNA in situ); (embryonic stage 10, RNA in situ)
- ATPsyndelta: (embryonic stage 9, RNA in situ); (embryonic stage 10, RNA in situ)
- Gen: (embryonic stage 10, RNA in situ); (embryonic stage 9, RNA in situ)
- sala: (embryonic stage 11, RNA in situ); (embryonic stage 10, RNA in situ); 2 more
- Septin2: (embryonic stage 9, RNA in situ); (embryonic stage 10, RNA in situ)
- Stat92E: (embryonic stage 11, RNA in situ); (embryonic stage 12, RNA in situ); 2 more
- l(2)k09913: (embryonic stage 10, RNA in situ); (embryonic stage 9, RNA in situ)
- CycE: (embryonic stage 9, RNA in situ); (embryonic stage 10, RNA in situ)
- Cpsf73: (embryonic stage 9, RNA in situ); (embryonic stage 10, RNA in situ)
- Nnf1a: (embryonic stage 10, RNA in situ); (embryonic stage 9, RNA in situ)
- wech: (embryonic stage 10, RNA in situ); (embryonic stage 9, RNA in situ)
- CG8478: (embryonic stage 9, RNA in situ); (embryonic stage 10, RNA in situ)
- Cam: (embryonic stage 9, RNA in situ); (embryonic stage 10, RNA in situ)
- apt: (embryonic stage 11, RNA in situ); (embryonic stage 12, RNA in situ); 2 more
- wntD: (embryonic stage 10, RNA in situ); (embryonic stage 9, RNA in situ)
- l(2)37Cb: (embryonic stage 11, RNA in situ); (embryonic stage 12, RNA in situ)
- rau: (embryonic stage 10, RNA in situ); (embryonic stage 9, RNA in situ)
- ems: (embryonic stage 10, RNA in situ); (embryonic stage 12, RNA in situ); 2 more
- siz (schizo): (embryonic stage 10, RNA in situ); (embryonic stage 9, RNA in situ)
- Dg: (embryonic stage 10, RNA in situ); (embryonic stage 11, RNA in situ); 2 more
- Optix: (embryonic stage 10, RNA in situ); (embryonic stage 9, RNA in situ)
- Su(var)3-7: (embryonic stage 10, RNA in situ); (embryonic stage 9, RNA in situ)
- fzy: (embryonic stage 9, RNA in situ); (embryonic stage 10, RNA in situ)
- Tre1 (Trapped in endoderm 1): (embryonic stage 9, RNA in situ); (embryonic stage 10, RNA in situ)
- Pif1A: (embryonic stage 9, RNA in situ); (embryonic stage 10, RNA in situ)
- RfC4 (Replication factor C subunit 4): (embryonic stage 9, RNA in situ); (embryonic stage 10, RNA in situ)
- PolD1: (embryonic stage 9, RNA in situ); (embryonic stage 10, RNA in situ)
- CG32354: (embryonic stage 10, RNA in situ); (embryonic stage 9, RNA in situ)
- ft: (embryonic stage 10, RNA in situ); (embryonic stage 11, RNA in situ); 2 more
- RhoGAP71E (Rho GTPase activating protein at 71E): (embryonic stage 10, RNA in situ); (embryonic stage 9, RNA in situ)
- tup (tailup): (embryonic stage 9, RNA in situ); (embryonic stage 10, RNA in situ)
- shg: (embryonic stage 9, RNA in situ); (embryonic stage 12, RNA in situ); 2 more
- erm: (embryonic stage 9, RNA in situ); (embryonic stage 10, RNA in situ)
- Cph: (embryonic stage 10, RNA in situ); (embryonic stage 9, RNA in situ)
- CG3847: (embryonic stage 10, RNA in situ); (embryonic stage 9, RNA in situ)
- Glos: (embryonic stage 10, RNA in situ); (embryonic stage 9, RNA in situ)
- drl: (embryonic stage 11, RNA in situ); (embryonic stage 10, RNA in situ); 2 more
- Mink: (embryonic stage 9, RNA in situ); (embryonic stage 10, RNA in situ)
- Chrac-14: (embryonic stage 9, RNA in situ); (embryonic stage 10, RNA in situ)
- smg: (embryonic stage 9, RNA in situ); (embryonic stage 10, RNA in situ)
- l(3)neo38: (embryonic stage 10, RNA in situ); (embryonic stage 9, RNA in situ)
- PCNA: (embryonic stage 10, RNA in situ); (embryonic stage 9, RNA in situ)
- Gbs-70E: (embryonic stage 12, RNA in situ); (embryonic stage 11, RNA in situ); 2 more
- Klp61F (Kinesin-like protein at 61F): (embryonic stage 9, RNA in situ); (embryonic stage 10, RNA in situ)
- jbug (jitterbug): (embryonic stage 9, RNA in situ); (embryonic stage 10, RNA in situ)
- stau: (embryonic stage 10, RNA in situ); (embryonic stage 9, RNA in situ)
- mld: (embryonic stage 10, RNA in situ); (embryonic stage 9, RNA in situ)
- exd: (embryonic stage 9, RNA in situ); (embryonic stage 10, RNA in situ)
- Prp40: (embryonic stage 9, RNA in situ); (embryonic stage 10, RNA in situ)
- Rbf: (embryonic stage 9, RNA in situ); (embryonic stage 10, RNA in situ)
- sktl: (embryonic stage 10, RNA in situ); (embryonic stage 9, RNA in situ)
- yellow-e3: (embryonic stage 9, RNA in situ); (embryonic stage 10, RNA in situ)
- E(spl)m7-HLH: (embryonic stage 11, RNA in situ); (embryonic stage 9, RNA in situ); 2 more
- Dus2: (embryonic stage 10, RNA in situ); (embryonic stage 9, RNA in situ)
- NimC4: (embryonic stage 9, RNA in situ); (embryonic stage 10, RNA in situ)
- Orc5: (embryonic stage 9, RNA in situ); (embryonic stage 10, RNA in situ)
- aos: (embryonic stage 9, RNA in situ); (embryonic stage 10, RNA in situ)
- vls: (embryonic stage 10, RNA in situ); (embryonic stage 9, RNA in situ)
- E(spl)mgamma-HLH: (embryonic stage 9, RNA in situ); (embryonic stage 10, RNA in situ); 2 more
- Ocho: (embryonic stage 10, RNA in situ); (embryonic stage 11, RNA in situ); 2 more
- CG7182: (embryonic stage 9, RNA in situ); (embryonic stage 10, RNA in situ)
- noc: (embryonic stage 10, RNA in situ); (embryonic stage 9, RNA in situ)
- Meltrin: (embryonic stage 9, RNA in situ); (embryonic stage 11, RNA in situ); 2 more
- rump: (embryonic stage 9, RNA in situ); (embryonic stage 10, RNA in situ)
- sna: (embryonic stage 10, RNA in situ); (embryonic stage 9, RNA in situ)
- LanA: (embryonic stage 11, RNA in situ); (embryonic stage 12, RNA in situ)
- Art4: (embryonic stage 9, RNA in situ); (embryonic stage 10, RNA in situ)
- SoxN: (embryonic stage 9, RNA in situ); (embryonic stage 10, RNA in situ)
- Gli: (embryonic stage 10, RNA in situ); (embryonic stage 9, RNA in situ)
- Thor: (embryonic stage 9, RNA in situ); (embryonic stage 10, RNA in situ)
- CG4455 (uncharacterized protein): (embryonic stage 12, RNA in situ); (embryonic stage 10, RNA in situ); 2 more
- sob: (embryonic stage 9, RNA in situ); (embryonic stage 10, RNA in situ)
- smal (smoke alarm): (embryonic stage 12, RNA in situ); (embryonic stage 9, RNA in situ); 2 more
- Dll: (embryonic stage 9, RNA in situ); (embryonic stage 12, RNA in situ); 2 more
- x16: (embryonic stage 10, RNA in situ); (embryonic stage 9, RNA in situ)
- CG5033: (embryonic stage 9, RNA in situ); (embryonic stage 10, RNA in situ)
- dnr1: (embryonic stage 9, RNA in situ); (embryonic stage 10, RNA in situ)
- betaTub56D: (embryonic stage 11, RNA in situ); (embryonic stage 12, RNA in situ)
- oc: (embryonic stage 9, RNA in situ); (embryonic stage 10, RNA in situ)
- trx (trithorax): (embryonic stage 9, RNA in situ); (embryonic stage 10, RNA in situ)
- E(spl)mbeta-HLH: (embryonic stage 10, RNA in situ); (embryonic stage 9, RNA in situ)
- brat: (embryonic stage 10, RNA in situ); (embryonic stage 9, RNA in situ)
- Nup50: (embryonic stage 10, RNA in situ); (embryonic stage 9, RNA in situ)
- CG12581: (embryonic stage 10, RNA in situ); (embryonic stage 9, RNA in situ); 2 more
- Inx3: (embryonic stage 11, RNA in situ); (embryonic stage 12, RNA in situ)
- knrl: (embryonic stage 10, RNA in situ); (embryonic stage 9, RNA in situ)
- Rif1: (embryonic stage 9, RNA in situ); (embryonic stage 10, RNA in situ)
- wbl: (embryonic stage 12, RNA in situ); (embryonic stage 11, RNA in situ)
- CG17786: (embryonic stage 10, RNA in situ); (embryonic stage 9, RNA in situ)
- Nxt1: (embryonic stage 9, RNA in situ); (embryonic stage 10, RNA in situ)
- CycB3: (embryonic stage 10, RNA in situ); (embryonic stage 9, RNA in situ)
- Ts: (embryonic stage 10, RNA in situ); (embryonic stage 9, RNA in situ)
- Lac (Lachesin): (embryonic stage 9, RNA in situ); (embryonic stage 10, RNA in situ); 2 more
- Fkbp39: (embryonic stage 9, RNA in situ); (embryonic stage 10, RNA in situ)
- dan: (embryonic stage 10, RNA in situ); (embryonic stage 9, RNA in situ)
- Lrt: (embryonic stage 12, RNA in situ); (embryonic stage 11, RNA in situ); 2 more
- CG3184: (embryonic stage 9, RNA in situ); (embryonic stage 10, RNA in situ)
- tld: (embryonic stage 10, RNA in situ); (embryonic stage 9, RNA in situ)
- Tmem214: (embryonic stage 10, RNA in situ); (embryonic stage 11, RNA in situ); 2 more
- RnrS: (embryonic stage 10, RNA in situ); (embryonic stage 9, RNA in situ)
- 18w: (embryonic stage 11, RNA in situ); (embryonic stage 12, RNA in situ)
- Brd7-9: (embryonic stage 10, RNA in situ); (embryonic stage 9, RNA in situ)
- CG3842: (embryonic stage 11, RNA in situ); (embryonic stage 12, RNA in situ)
- mirr: (embryonic stage 9, RNA in situ); (embryonic stage 10, RNA in situ)
- CG5160: (embryonic stage 9, RNA in situ); (embryonic stage 10, RNA in situ)
- chk: (embryonic stage 10, RNA in situ); (embryonic stage 9, RNA in situ)
- Hsp83: (embryonic stage 9, RNA in situ); (embryonic stage 10, RNA in situ)
- Rga: (embryonic stage 10, RNA in situ); (embryonic stage 9, RNA in situ)
- gt (giant): (embryonic stage 10, RNA in situ); (embryonic stage 12, RNA in situ); 2 more
- BNIP3: (embryonic stage 11, RNA in situ); (embryonic stage 12, RNA in situ); 2 more
- Cad74A: (embryonic stage 9, RNA in situ); (embryonic stage 10, RNA in situ)
- edl: (embryonic stage 9, RNA in situ); (embryonic stage 10, RNA in situ)
- skd: (embryonic stage 11, RNA in situ); (embryonic stage 9, RNA in situ); 2 more
- Mcm3: (embryonic stage 10, RNA in situ); (embryonic stage 9, RNA in situ)
- mira: (embryonic stage 10, RNA in situ); (embryonic stage 9, RNA in situ)
- kni: (embryonic stage 12, RNA in situ); (embryonic stage 11, RNA in situ)
- babos: (embryonic stage 10, RNA in situ); (embryonic stage 9, RNA in situ)
- wnd: (embryonic stage 12, RNA in situ); (embryonic stage 11, RNA in situ); 2 more
- BEAF-32: (embryonic stage 10, RNA in situ); (embryonic stage 9, RNA in situ)
- jigr1: (embryonic stage 10, RNA in situ); (embryonic stage 9, RNA in situ)
- MAGE: (embryonic stage 10, RNA in situ); (embryonic stage 9, RNA in situ)
- E(spl)mdelta-HLH: (embryonic stage 9, RNA in situ); (embryonic stage 10, RNA in situ); 2 more
- Acf: (embryonic stage 10, RNA in situ); (embryonic stage 9, RNA in situ)
- run: (embryonic stage 10, RNA in situ); (embryonic stage 9, RNA in situ)
- Caf1-55: (embryonic stage 10, RNA in situ); (embryonic stage 9, RNA in situ)
- bwa: (embryonic stage 10, RNA in situ); (embryonic stage 9, RNA in situ)
- milt: (embryonic stage 9, RNA in situ); (embryonic stage 10, RNA in situ)
- Set8: (embryonic stage 10, RNA in situ); (embryonic stage 9, RNA in situ)
- E5: (embryonic stage 10, RNA in situ); (embryonic stage 11, RNA in situ); 2 more
- pav: (embryonic stage 9, RNA in situ); (embryonic stage 10, RNA in situ)
- pths: (embryonic stage 10, RNA in situ); (embryonic stage 9, RNA in situ)
- phyl: (embryonic stage 10, RNA in situ); (embryonic stage 9, RNA in situ)
- jing: (embryonic stage 11, RNA in situ); (embryonic stage 12, RNA in situ)
- Trim9: (embryonic stage 9, RNA in situ); (embryonic stage 10, RNA in situ)
- row: (embryonic stage 10, RNA in situ); (embryonic stage 9, RNA in situ)
- ctp: (embryonic stage 10, RNA in situ); (embryonic stage 9, RNA in situ)
- Obp99a: (embryonic stage 10, RNA in situ); (embryonic stage 9, RNA in situ)
- CG10348: (embryonic stage 11, RNA in situ); (embryonic stage 12, RNA in situ)
- klu: (embryonic stage 10, RNA in situ); (embryonic stage 9, RNA in situ)
- Cdk2: (embryonic stage 10, RNA in situ); (embryonic stage 9, RNA in situ)
- CG3764: (embryonic stage 9, RNA in situ); (embryonic stage 10, RNA in situ)
- CG9135: (embryonic stage 10, RNA in situ); (embryonic stage 9, RNA in situ)
- Mitf: (embryonic stage 11, RNA in situ); (embryonic stage 12, RNA in situ); 2 more
- eya (eyes absent): (embryonic stage 10, RNA in situ); (embryonic stage 9, RNA in situ)
- CG31365: (embryonic stage 10, RNA in situ); (embryonic stage 9, RNA in situ)
- rngo: (embryonic stage 10, RNA in situ); (embryonic stage 9, RNA in situ)
- CG13894: (embryonic stage 9, RNA in situ); (embryonic stage 10, RNA in situ); 2 more
- path: (embryonic stage 10, RNA in situ); (embryonic stage 12, RNA in situ); 2 more
- CG10939: (embryonic stage 9, RNA in situ); (embryonic stage 10, RNA in situ)
- Sirt4: (embryonic stage 10, RNA in situ); (embryonic stage 9, RNA in situ)
- Toll-7: (embryonic stage 10, RNA in situ); (embryonic stage 12, RNA in situ); 2 more
- Slbp: (embryonic stage 10, RNA in situ); (embryonic stage 9, RNA in situ)
- hd: (embryonic stage 10, RNA in situ); (embryonic stage 9, RNA in situ)
- Inx2: (embryonic stage 10, RNA in situ); (embryonic stage 11, RNA in situ); 2 more
- bsk: (embryonic stage 10, RNA in situ); (embryonic stage 9, RNA in situ)
- neur: (embryonic stage 9, RNA in situ); (embryonic stage 10, RNA in situ)
- phtm: (embryonic stage 9, RNA in situ); (embryonic stage 10, RNA in situ)
- nuf: (embryonic stage 10, RNA in situ); (embryonic stage 9, RNA in situ)
- rdx: (embryonic stage 9, RNA in situ); (embryonic stage 10, RNA in situ)
- CG1622: (embryonic stage 9, RNA in situ); (embryonic stage 10, RNA in situ)
- sdt: (embryonic stage 12, RNA in situ); (embryonic stage 11, RNA in situ)
- CG11275: (embryonic stage 11, RNA in situ); (embryonic stage 12, RNA in situ)
- pdm2: (embryonic stage 10, RNA in situ); (embryonic stage 9, RNA in situ); 2 more
- spidey: (embryonic stage 9, RNA in situ); (embryonic stage 10, RNA in situ)
- su(Hw): (embryonic stage 10, RNA in situ); (embryonic stage 9, RNA in situ)
- CBP (sarcoplasmic calcium-binding protein): (embryonic stage 10, RNA in situ); (embryonic stage 9, RNA in situ)
- Piezo: (embryonic stage 9, RNA in situ); (embryonic stage 11, RNA in situ); 2 more
- DAAM: (embryonic stage 10, RNA in situ); (embryonic stage 9, RNA in situ)
- comm: (embryonic stage 9, RNA in situ); (embryonic stage 11, RNA in situ); 2 more
- nub: (embryonic stage 10, RNA in situ); (embryonic stage 9, RNA in situ)
- RhoU: (embryonic stage 10, RNA in situ); (embryonic stage 9, RNA in situ); 2 more
- salm: (embryonic stage 11, RNA in situ); (embryonic stage 12, RNA in situ); 2 more
- Ppa: (embryonic stage 10, RNA in situ); (embryonic stage 9, RNA in situ)
- CG6791: (embryonic stage 10, RNA in situ); (embryonic stage 9, RNA in situ)
- CG42724: (embryonic stage 10, RNA in situ); (embryonic stage 9, RNA in situ)
- dac: (embryonic stage 10, RNA in situ); (embryonic stage 9, RNA in situ)
- asf1: (embryonic stage 9, RNA in situ); (embryonic stage 10, RNA in situ)
- Atu: (embryonic stage 9, RNA in situ); (embryonic stage 10, RNA in situ)
- Shrm: (embryonic stage 10, RNA in situ); (embryonic stage 12, RNA in situ); 2 more
- odd: (embryonic stage 9, RNA in situ); (embryonic stage 10, RNA in situ)
- CG14937: (embryonic stage 10, RNA in situ); (embryonic stage 9, RNA in situ)
- TfIIA-S: (embryonic stage 10, RNA in situ); (embryonic stage 9, RNA in situ)
- gukh: (embryonic stage 10, RNA in situ); (embryonic stage 9, RNA in situ)
- Taf13: (embryonic stage 10, RNA in situ); (embryonic stage 9, RNA in situ)
- CG15696: (embryonic stage 9, RNA in situ); (embryonic stage 10, RNA in situ)
- chif: (embryonic stage 9, RNA in situ); (embryonic stage 10, RNA in situ)
- TP53INP: (embryonic stage 9, RNA in situ); (embryonic stage 10, RNA in situ)
- lok: (embryonic stage 9, RNA in situ); (embryonic stage 10, RNA in situ)
- bard: (embryonic stage 10, RNA in situ); (embryonic stage 9, RNA in situ); 2 more
- CG43980: (embryonic stage 9, RNA in situ); (embryonic stage 10, RNA in situ); 2 more
- drongo: (embryonic stage 9, RNA in situ); (embryonic stage 10, RNA in situ)
- emei: (embryonic stage 9, RNA in situ); (embryonic stage 10, RNA in situ)
- Nek2 (Nek2): (embryonic stage 10, RNA in situ); (embryonic stage 9, RNA in situ)
- mars: (embryonic stage 9, RNA in situ); (embryonic stage 10, RNA in situ)
- Nopp140: (embryonic stage 9, RNA in situ); (embryonic stage 10, RNA in situ)
- tll: (embryonic stage 10, RNA in situ); (embryonic stage 9, RNA in situ)
- toc (toucan): (embryonic stage 9, RNA in situ); (embryonic stage 10, RNA in situ)
- hid: (embryonic stage 12, RNA in situ); (embryonic stage 9, RNA in situ); 2 more
- S: (embryonic stage 10, RNA in situ); (embryonic stage 9, RNA in situ)
- dnk (deoxyribonucleoside kinase): (embryonic stage 10, RNA in situ); (embryonic stage 9, RNA in situ)
- Uba5: (embryonic stage 11, RNA in situ); (embryonic stage 12, RNA in situ)
- egg: (embryonic stage 9, RNA in situ); (embryonic stage 10, RNA in situ)
- Hsdl2: (embryonic stage 9, RNA in situ); (embryonic stage 10, RNA in situ)
- RPA1: (embryonic stage 10, RNA in situ); (embryonic stage 9, RNA in situ)
- fra: (embryonic stage 12, RNA in situ); (embryonic stage 10, RNA in situ); 2 more
- brwl: (embryonic stage 10, RNA in situ); (embryonic stage 9, RNA in situ)
- CG3430: (embryonic stage 10, RNA in situ); (embryonic stage 9, RNA in situ)
- Ect3 (Ectoderm-expressed 3): (embryonic stage 9, RNA in situ); (embryonic stage 10, RNA in situ)
- Poc1: (embryonic stage 9, RNA in situ); (embryonic stage 10, RNA in situ)
- ref(2)P: (embryonic stage 9, RNA in situ); (embryonic stage 10, RNA in situ)
- Sulf1: (embryonic stage 9, RNA in situ); (embryonic stage 10, RNA in situ)
- ed: (embryonic stage 12, RNA in situ); (embryonic stage 11, RNA in situ)
- ASPP: (embryonic stage 10, RNA in situ); (embryonic stage 9, RNA in situ)
- Rcc1: (embryonic stage 9, RNA in situ); (embryonic stage 10, RNA in situ)
- ci: (embryonic stage 9, RNA in situ); (embryonic stage 10, RNA in situ); 2 more
- fkh: (embryonic stage 9, RNA in situ); (embryonic stage 10, RNA in situ)
- nclb: (embryonic stage 10, RNA in situ); (embryonic stage 9, RNA in situ)
- Lrch: (embryonic stage 9, RNA in situ); (embryonic stage 10, RNA in situ)
- lin-28: (embryonic stage 10, RNA in situ); (embryonic stage 9, RNA in situ)
- Hpf1: (embryonic stage 10, RNA in situ); (embryonic stage 9, RNA in situ)
- CG13912: (embryonic stage 10, RNA in situ); (embryonic stage 9, RNA in situ)
- wg: (embryonic stage 9, RNA in situ); (embryonic stage 10, RNA in situ)
- Elba2: (embryonic stage 9, RNA in situ); (embryonic stage 10, RNA in situ)

Identifier: FBbt:00014203
Parent terms: is a developing embryonic structure; is a head epidermis primordium; is a anterior ectoderm derivative; part of extended germ band embryo; part of dorsal closure embryo
